Gene set: PAN/Apple domain
Species: Homo sapiens
Database: Enrichr library InterPro Domains 2019
Set type: genes whose proteins contain a domain or belong to a family
Resource: https://www.ebi.ac.uk/interpro/

Genes (9):
- MST1 (macrophage stimulating 1)
- PLGLA (plasminogen like A (pseudogene))
- PLGLB1 (plasminogen like B1)
- MST1L (macrophage stimulating 1 like (pseudogene))
- PLGLB2 (plasminogen like B2)
- PLG (plasminogen)
- KLKB1 (kallikrein B1)
- F11 (coagulation factor XI)
- HGF (hepatocyte growth factor)
